# smoking

Organism: Homo sapiens
Source: Harmonizome dataset GAD Gene-Disease Associations
Set type: disease
Association: gene-disease associations curated from genetic association studies
Measurement: genetic association by data aggregation from genome-wide association and other genetic association studies

Genes (87):
ACTN1, ADRA2A, APOE, BBX, BDNF, CABLES1, CAMKK1, CDH23, CHRNA3, CHRNA4, CHRNA5, CHRNB2, CHRNB3, CHRNB4, COL1A1, COMT, CTLA4, CYP1A1, CYP1A2, CYP2A6, CYP2B6, CYP2D6, DBH, DRD2, EGLN2,
ERCC1, ERCC2, ESR1, EXO1, FGB, FGFR3, FHIT, FUT2, FUT3, GPX1, GRB14, GRIK2, GRIN2A, GRIN2B, GRM8, GSTM1, GSTP1, GSTT1, HLA-A, HLA-B, HLA-DRA, HLA-DRB1, HTR2C, IL15, IL1A,
IL6, KRAS, LPL, LRP5, MAOA, MBL2, MIF, MTHFR, NAT1, NAT2, NOS3, NQO1, NR3C1, NRXN1, NTRK2, OGG1, OPRM1, PADI4, PTPN22, SLC1A2, SLC6A3, SLC6A4, SLC9A9, SULT1A1, TGFB1,
THBD, TP53, TPH1, TRPC5, VDR, XPA, XPC, XRCC1, XRCC3, ZNF138, ZNF92, ZNF93
